Organism: Mus musculus
Source: Mouse Genome Informatics, Mammalian Phenotype annotations of single-gene genotypes

Genes whose perturbation gives this phenotype (1):
- Hoxb1 (homeobox B1): Hoxb1<tm1Mrc>/Hoxb1<tm1Mrc> PMID:8898234; Hoxb1<tm2Mrc>/Hoxb1<tm2Mrc> PMID:8898234

Phenotype: facial muscle degeneration
pathological deterioration of facial muscle tissue, often accompanied by loss of function
Identifier: MP:0030142
Parent terms: is a skeletal muscle degeneration; is a abnormal facial muscle morphology
